Organism: Homo sapiens
Source: miEAA, miRTarBase mature

microRNAs (96):
- hsa-miR-101-3p
- hsa-miR-106a-3p
- hsa-miR-106a-5p
- hsa-miR-106b-5p
- hsa-miR-10a-3p
- hsa-miR-122-5p
- hsa-miR-1224-5p
- hsa-miR-1236-3p
- hsa-miR-1236-5p
- hsa-miR-129-1-3p
- hsa-miR-129-2-3p
- hsa-miR-130a-3p
- hsa-miR-130b-3p
- hsa-miR-1323
- hsa-miR-139-5p
- hsa-miR-142-3p
- hsa-miR-144-3p
- hsa-miR-155-5p
- hsa-miR-17-5p
- hsa-miR-181b-2-3p
- hsa-miR-181b-3p
- hsa-miR-1910-5p
- hsa-miR-193b-3p
- hsa-miR-19a-3p
- hsa-miR-19b-3p
- hsa-miR-20a-5p
- hsa-miR-20b-5p
- hsa-miR-26a-5p
- hsa-miR-301a-3p
- hsa-miR-301b-3p
- hsa-miR-3163
- hsa-miR-3165
- hsa-miR-329-3p
- hsa-miR-335-5p
- hsa-miR-3609
- hsa-miR-362-3p
- hsa-miR-3662
- hsa-miR-3666
- hsa-miR-374a-5p
- hsa-miR-383-5p
- hsa-miR-3915
- hsa-miR-3928-3p
- hsa-miR-3941
- hsa-miR-4264
- hsa-miR-4269
- hsa-miR-4290
- hsa-miR-4295
- hsa-miR-4420
- hsa-miR-4476
- hsa-miR-4509
- hsa-miR-4514
- hsa-miR-454-3p
- hsa-miR-455-3p
- hsa-miR-4687-5p
- hsa-miR-4689
- hsa-miR-4692
- hsa-miR-4742-5p
- hsa-miR-4744
- hsa-miR-4764-3p
- hsa-miR-4765
- hsa-miR-4772-5p
- hsa-miR-4796-3p
- hsa-miR-4799-5p
- hsa-miR-493-3p
- hsa-miR-504-3p
- hsa-miR-508-5p
- hsa-miR-515-5p
- hsa-miR-519a-3p
- hsa-miR-519b-3p
- hsa-miR-519c-3p
- hsa-miR-519d-3p
- hsa-miR-519d-5p
- hsa-miR-519e-5p
- hsa-miR-520f-5p
- hsa-miR-526b-3p
- hsa-miR-526b-5p
- hsa-miR-539-5p
- hsa-miR-545-5p
- hsa-miR-548ah-5p
- hsa-miR-548o-3p
- hsa-miR-561-3p
- hsa-miR-5695
- hsa-miR-577
- hsa-miR-580-3p
- hsa-miR-603
- hsa-miR-6515-3p
- hsa-miR-665
- hsa-miR-6715b-5p
- hsa-miR-6779-3p
- hsa-miR-6800-3p
- hsa-miR-6858-5p
- hsa-miR-6876-5p
- hsa-miR-6880-5p
- hsa-miR-8071
- hsa-miR-8485
- hsa-miR-93-5p

microRNA set: CLIC4
